Compounds and their targets, Probes & Drugs
Organism: Homo sapiens

PD147673: XIAP (biochemical pActivity 6.48)
A 410099.1: XIAP (biochemical pActivity 6.51)
PD147766: XIAP (biochemical pActivity 6.51)
PD146803: XIAP (biochemical pActivity 6.53)
PD007807: XIAP (biochemical pActivity 6.54)
PD146483: XIAP (biochemical pActivity 6.54)
PD146622: XIAP (biochemical pActivity 6.54)
PD147011: XIAP (biochemical pActivity 6.54)
PD146743: XIAP (biochemical pActivity 6.54); NS3 (biochemical pActivity 6.85)
PD145207: XIAP (biochemical pActivity 6.56)
PD146648: XIAP (biochemical pActivity 6.56)
PD145778: XIAP (biochemical pActivity 6.6)
PD146636: XIAP (biochemical pActivity 6.6)
PD147217: XIAP (biochemical pActivity 6.6)
PD146948: XIAP (biochemical pActivity 6.62)
PD082269: XIAP (biochemical pActivity 6.62); BIRC2 (biochemical pActivity 8.68)
PD146601: XIAP (biochemical pActivity 6.66)
PD146875: XIAP (biochemical pActivity 6.66)
PD145999: XIAP (biochemical pActivity 6.67)
PD146046: XIAP (biochemical pActivity 6.68)
PD147825: XIAP (biochemical pActivity 6.7)
PD145502: XIAP (biochemical pActivity 6.72)
PD085879: XIAP (biochemical pActivity 6.74); BIRC2 (biochemical pActivity 8.15); BIRC3 (biochemical pActivity 7.56)
PD082355: XIAP (biochemical pActivity 6.74); BIRC2 (biochemical pActivity 8.48)
PD147162: XIAP (biochemical pActivity 6.75)
PD146166: XIAP (biochemical pActivity 6.77)
PD145520: XIAP (biochemical pActivity 6.78)
PD146138: XIAP (biochemical pActivity 6.8)
PD145850: XIAP (biochemical pActivity 6.82)
PD146159: XIAP (biochemical pActivity 6.82)
PD146244: XIAP (biochemical pActivity 6.82)
PD146607: XIAP (biochemical pActivity 6.82)
PD146378: XIAP (biochemical pActivity 6.83)
PD145243: XIAP (biochemical pActivity 6.84)
PD145647: XIAP (biochemical pActivity 6.84)
PD039340: XIAP (biochemical pActivity 6.85); BIRC3 (biochemical pActivity 8.6)
PD147106: XIAP (biochemical pActivity 6.86)
PD083614: XIAP (biochemical pActivity 6.8; cellular pActivity 6.85); BIRC2 (biochemical pActivity 8.0)
PD081617: XIAP (biochemical pActivity 6.92); BIRC2 (biochemical pActivity 8.66)
PD082401: XIAP (biochemical pActivity 6.92); BIRC2 (biochemical pActivity 8.92)
